Organism: Caenorhabditis elegans
Source: Alliance of Genome Resources curated wild-type expression

Genes expressed here (6):
- elt-6 (Transcription factor elt-6): (Nematoda Life Stage, in situ reporter) PMID:11532911
- cnd-1 (Neurogenic differentiation factor 1): (Nematoda Life Stage, in situ reporter) PMID:18587405
- hlh-2 (Helix-loop-helix protein hlh-2): (Nematoda Life Stage, immunohistochemistry) PMID:9187144
- ten-1 (EGF-like domain-containing protein;Teneurin-1;Tox-GHH domain-containing protein): (Nematoda Life Stage, in situ reporter) PMID:15936327
- hlh-14 (Helix-loop-helix protein 14): (Nematoda Life Stage, in situ reporter) PMID:14627726
- egl-18 (Putative transcription factor egl-18): (Nematoda Life Stage, in situ reporter) PMID:11532911

Structure: ABprapppa
embryonic cell
Identifier: WBbt:0005909
Parent terms: is a embryonic cell
